# Regulatory T(Treg) cell, Brain, Hodgkin Lymphoma

Organism: Mus musculus
Source: CellMarker 2.0
Tissue: Brain
Condition: Hodgkin Lymphoma

Marker genes (3):
- Foxp3 (forkhead box P3): experiment (PMID 34857027)
- Ikzf2 (IKAROS family zinc finger 2): experiment (PMID 34857027)
- Il2ra (interleukin 2 receptor, alpha chain): experiment (PMID 34857027)

Cell Ontology: CL:0000670
Papers: DropletQC: improved identification of empty droplets and damaged cells in single-cell RNA-seq data. Genome biology 2021 (PMID 34857027)
